Relations of Homo sapiens LYPLA2P1 in curated interaction databases, through Pathway Commons

LYPLA2P1 interacts with HULC (BioGRID) [PMID 32572027]; PTPN11 (BioGRID) [PMID 9442080].